Relations of Homo sapiens TMEM182 in curated interaction databases, through Pathway Commons

TMEM182 interacts with CAMKV (BioGRID) [PMID 33961781]; CEP78 (BioGRID) [PMID 33961781]; CLDN5 (IntAct/BioGRID) [PMID 32296183]; FNDC9 (IntAct/BioGRID) [PMID 32296183]; GJA8 (IntAct/BioGRID) [PMID 32296183]; GPR42 (IntAct/BioGRID) [PMID 32296183]; KLRC1 (IntAct/BioGRID) [PMID 32296183]; LGALS3 (IntAct/BioGRID) [PMID 28514442, 33961781]; MALL (IntAct/BioGRID) [PMID 32296183]; MS4A3 (IntAct/BioGRID) [PMID 32296183]; OCLN (BioGRID) [PMID 33961781]; PLP1 (IntAct/BioGRID) [PMID 32296183]; RIT1 (BioGRID) [PMID 33961781]; SMIM3 (IntAct/BioGRID) [PMID 32296183]; SRPRA (BioGRID) [PMID 33961781]; SUSD3 (IntAct/BioGRID) [PMID 32296183]; SYNE4 (IntAct/BioGRID) [PMID 25416956]; TMEM126A (BioGRID) [PMID 33961781]; TMEM140 (IntAct/BioGRID) [PMID 32296183]; TMEM218 (IntAct/BioGRID) [PMID 32296183]; TMEM31 (BioGRID) [PMID 32296183]; TSPAN12 (IntAct/BioGRID) [PMID 32296183].